GOBP_NEGATIVE_REGULATION_OF_RECEPTOR_SIGNALING_PATHWAY_VIA_STAT
Homo sapiens, MSigDB 2026.2.Hs, GO biological process

negative regulation of receptor signaling pathway via STAT

Exact source: GO:1904893

Members (39):
SOCS3, MIR99A, PPARG, IL7R, CISH, IL7, MIR146A, SOCS2, MIR9-1, MIR125B1, MIR874, PIAS2, HGS, MIR340, HMGA2, IL2RG, PIAS4, NF2, BCL3, ADIPOR1, PTPRT, SOCS1, PIBF1, MIR149, PARP14,
PTPN2, MIRLET7E, LEPROT, MIR125A, PIAS1, MIR519A1, SH2B3, MIRLET7C, CAV1, CLEC12B, PTPRC, VHL, PIAS3, GBP7
